BCL11B (BCL11 transcription factor B)
Homo sapiens, ChEA3 tissue library, prostate

Content: genes co-expressed with the factor in samples of this tissue

Co-expressed genes (300):
PPP1R14C, GJB6, IL1A, SERPINB5, PYCARD, FEZ1, TMEM154, CERS3, SOCS1, CAPNS2, HTR7, EREG, UNGP3, CLMB, AREG, BNIP3P5, ANXA8, TMEM117, RP6-191P20.3, RAB38, ZNF75BP, LPCAT2, STON2, RP11-107K17.2, GAPDHP55,
RP11-217O12.1, DERA, HSF2BP, ATP5MC1P6, CH507-42P11.2, CIMAP1C, TP63, AVEN, RNF128, CLCA2, S100A14, KRT17, SLC38A5, COMMD8, ZBED2, CXCL3, ANXA8L1, SLC31A2, RIPK3, CFAP300, CCL20, TCP11L1, CSTA, RTTN, ST6GALNAC2,
IL36G, LPAR5, NDFIP2, RP11-7F17.1, SALL4P7, RLIMP1, NOD2, MMP28, KRT31, KRT14, LGALS9B, GPR68, PRKCQ, CDHR1, TIGAR, TNPO1P1, RPL35AP32, SOX15, G0S2, CALML3, DEPDC7, RP11-345J4.6, CXCL2, RBM43P1, PRH2,
RAB32, SLC2A9, CTSV, RP11-161H23.8, IL20RB, DPRXP3, PTPN2P1, GPR87, CPA2, PTPRZ1, DSC3, PLEK2, SPINK6, C1orf74, BNIP2, AC009133.22, HIKESHI, ACTR3BP4, PDPN, PTGDR, FOLR3, RP11-545M17.2, RP11-114H23.3, HOXD11, RP11-330L19.2,
CTD-2017C7.3, FGFBP1, HMGB3P4, EEF1A1P3, CITED4, LCE3D, PTGFRN, CYP27B1, LGALS7B, IFT43, GJB5, HNRNPA1P34, KRT16, RP11-295B17.6, RND3, DDIT4, STN1, HMGB1P14, HNRNPA3P11, AF001550.9, RRAD, RP11-1029F8.1, RP11-75L1.2, GSDME, RPL21P5,
RAET1G, AMIGO2, RP11-95M15.2, GSTP1, SNRPGP18, THSD1, OTUD1, PIERCE2, LGALS7, RP1-261D10.1, S100A2, CCND2, HOMER3, TAS2R15P, CAV2, KLK7, COL17A1, SERPINB13, PARD6G, RP11-23J18.1, HNRNPA1P50, NUDT15, CDH20, TVP23CP2, GJB2,
FOXO3B, CRCT1, KRT17P8, RPSAP51, TXNDC17, BTG1P1, ARF1P2, HNRNPA1P33, KLK8, RP11-813P10.1, IL1RN, RP11-801G16.2, RP11-290D2.5, TM7SF3, RP11-288K12.1, BCL2L10, PNLIPRP3, RP11-709A23.2, RP11-3K24.1, AC006449.1, AC006449.2, ATP5PBP5, HNRNPA1P45, OR10A4, BLOC1S2,
SRMP2, PERP, TNFAIP8, RP11-511H9.3, CFAP46, STARD4, GPR12, LRRC74A, HACD1, FAM204CP, EGLN3P1, ETHE1, KRR1P1, RP11-318C24.1, AKR1B10, MYF6, RP11-474L23.3, RP5-1163L11.2, PRELID1P4, ZMYND19P1, MSMO1, RPS20P31, OAT, HTR1DP1, PTHLH,
GOLGA5P1, RP11-17E4.1, RP11-211A18.2, HOXD10, BPGM, RHOD, CHMP4BP1, RP11-710M11.1, GSDMC, PPP1R26P1, NANOGNB, RP11-56B16.1, SNAI2, FEM1B, HNRNPA1P29, PDLIM1, RP11-680L20.1, MRGPRX3, OCIAD2, CYCSP38, RP11-210N13.1, ST13P11, SIX6, RP11-1012A1.10, RAB7B,
KRT17P3, MFAP5, AP000866.1, JMJD7, CSF2, KNOP1P2, DDI1, PLET1, MTND3P1, HRAS, RP11-59H7.1, ITGB6, RP11-5N19.3, OSTF1, KCTD1, RPL7AP3, TNPO1P3, SERPINE2, RPL32P26, RP4-687K1.2, SFR1, DSG3, DORIP1, SFN, AL022067.1,
MARK3P1, BNC1, RP11-123C21.2, MAP2K5, RP11-638I2.10, RP11-269G24.8, SACK1B, RPS5P2, RP11-673D15.8, ESRRB, RP11-266L9.6, RP5-867C24.1, DUSP14, RP11-123C21.1, LRRC10B, AC004231.7, RASSF9, COPZ2, TEX22, RP11-295D4.7, RPL21P134, GSTO1, PRMT8, CLEC12A, RP11-556O9.3,
RP11-647O20.1, RP11-2A1.1, RP11-266L9.3, TPRKBP2, PCNPP1, EXOSC8, RP11-627K11.3, RP11-278C7.1, TNF, FAM186B, TRAJ30, EPGN, RPS26P56, RBMS2P1, RPL21P1, RP11-340C20.3, RP11-708L7.7, RNF113B, RP11-798G7.4, RP11-411G7.2, RP11-71C5.2, PRH1-PRR4, SMARCE1P1, FAT2, AP000925.2
